Organism: Homo sapiens
Source: ChEA3 tissue library, fibroblast
Content: genes co-expressed with the factor in samples of this tissue

Co-expressed genes (300):
KHDC1P1 RP1-28C20.1 CTC-398G3.1 OR52B5P RP1-95L4.2 ZNF839P1 MTCO1P11 RPS12P5 NARS1P2 NF1P6 PSMD10P1 CCDC163 SNRPCP5 PYY2 KIAA0040 AF131215.1 RPS23P5 FOXA1 RP11-333E13.2 MAPK6P2 CHRNB4 PGAM1P6 RP11-108B14.1 BCAS1 BNIP3P40
ZNF154 DMAC2L AC011290.5 EEF1A1P3 STK3 RP11-52B19.10 AC010150.1 ZMYM6 CTC-454I21.3 EXD1 LDHBP1 GP2 ANKUB1 EPHA10 KCNH6 SCN3B RPL30P11 GYG2P1 CTB-134H23.2 HOATZ OR7E39P RP5-1068B5.1 MSI2 CYP17A1 OR7E43P
PROX2 PFKFB1 RP11-819M15.2 PIAS1 POM121L7P KCNV1 DAPL1 RP11-244F12.1 RP1-303A1.1 RPS24P8 HLA-DQB1 RORB TBC1D3G GPR132 CAPN11 RP13-585F24.1 PRMT8 SPIN2A SMARCE1P2 RP11-82H13.2 NPHS1 CDKL5 STKLD1 ZBTB8B RPL12P17
RPL21P104 RP11-346I3.2 PPIAL4E RP11-486A14.1 MTND4P6 TVP23A RP11-69M1.4 CFAP418 SLC9B1 IP6K2 TRIM68 RP11-248J23.5 SKP1P1 RBM28 GAPDHP47 C5AR1 ZNF382 LSM3P4 RP11-346D6.4 RP11-288G3.3 TM4SF19 ARID1B TMOD2 SKAP2 KCNJ5
MAB21L3 CFAP299 MBOAT2 MCFD2P1 C6orf141 SLC22A9 RPL21P119 EXPH5 CCDC88B RP3-522P13.1 CAPNS2 BRD7 FRMD1 URAHP SS18L1 ZMYND8 NADK2 TBC1D3H RPL31P2 TBX6 RP3-393E18.1 KMT2E LRG1 ATMIN GRK4
AIRE SIGLEC14 RP13-383K5.4 TRIM17 MTCO3P21 ADIPOQ RP3-393P12.1 CEP170P1 CFAP43 TTBK2 NSMAF CELA2A TIGD7 MYO3B SFMBT1 SULT2A1 SEC14L4 SLC13A5 CTCFL AC063976.7 TLE4 SEC31B MDM4 KRTAP5-4 TVP23BP1
HSPD1P2 RPL12P10 MARK3 XKR5 RP11-758N13.3 PCDHB11 CCL22 PDCD7 SPACA6 FRRS1 POLR2I TATDN3 RP11-234N17.1 QTRT1 ZIK1P1 TAB3 RPL21P131 WNT9B CGGBP1 KCNRG LMO7DN CYBC1 NCCRP1 MGC2752 SPN
C1orf210 FBXO10 POLM SIGLEC15 KIR3DX1 IL10 ETFA INAVA ANKRD26 NR5A2 CC2D1A KCTD9P2 ZNF180 KRT18P57 RPL5P4 AFG1L KCTD9P4 SARDH GIPR BNIPL CLDN22 SDR42E1 RP11-26H16.1 LHCGR EIF2S2P5
SDS OLAH PABPC1P1 RP11-941H19.2 SCN11A KIF19 LRRC8E SLC47A1 FAHD2CP Z97634.3 CLPS RNF217 TBC1D27P SNX29P2 GPR155 GSTM1 TERB1 TRIM13 PPP2R2D DDX41 ZNF548 CFAP20 CD209 RP11-805L22.2 HIVEP1
LRRC36 HSPD1P1 TSLIG2 YWHAQP5 TPT1P7 PIGL XCR1 RP11-597G23.1 HRH4 ZNF561 MAP7D3 FRRS1L MILR1 GPR12 ZNF594 CCR10 HERC2P9 LRRC46 EFHB VPS13B CIRSR RP11-848D3.4 UPK1B RSPH3 GBA2
KCTD19 RENBP RP11-58E21.1 TRIM73 ZNF747 RP1-76C18.1 RBM20 AC109829.2 SFT2D3 G6PC2 KATNAL1 XAGE5 FUT4 FN3K PI4KAP1 SLC19A4P RAB29 NDUFB4P11 TMEM130 STAC2 IFT22 RP11-439L8.2 VSTM1 RPL36AP33 CFAP97D1
ITGAL RP11-531F16.3 GRM6 NDUFS6 ZNF844 TBL1X ZNF789 FICD FUT1 IQCE UBAP1L ZNF713 PROM2 SYT8 ONECUT3 WRAP73 SPATA31C1 AC073551.1 CCDC27 NKAPP1 APTX RNF212 PRSS27 ZNF764 MTND4P16

Transcription factor: ZNF641 (zinc finger protein 641)
